Noonan syndrome with multiple lentigines 3
Danio rerio, Alliance of Genome Resources disease annotations

A Noonan syndrome with multiple lentigines that has material basis in heterozygous mutation in the BRAF gene on chromosome 7q34.

Identifier: DOID:0080550
Synonyms: LEOPARD syndrome 3; LPRD3
Parent terms: is a Noonan syndrome with multiple lentigines
Evidence codes: IEA electronic annotation

Associated genes (1):
- braf (B-Raf proto-oncogene, serine/threonine kinase): implicated via orthology, IEA based on BRAF (Hsa)
